Disease: developmental and epileptic encephalopathy, 37
Species: Homo sapiens
Database: GenCC gene-disease validity submissions
Identifier: MONDO:0014859

Genes (1):
- FRRS1L (ferric chelate reductase 1 like): moderate (autosomal recessive, Ambry Genetics); strong (autosomal recessive, Labcorp Genetics (formerly Invitae)) PMID:27236917 PMID:27239025; strong (autosomal recessive, G2P) PMID:27236917 PMID:27239025; strong (autosomal recessive, PanelApp Australia) PMID:27236917 PMID:27239025
